# endosomal lumen acidification

Organism: Rattus norvegicus
Source: Gene Ontology annotations
Aspect: biological process
Evidence codes: IDA direct assay; ISO sequence orthology

Any process that reduces the pH of the endosomal lumen, corresponding to an increase in hydrogen ion concentration.

Genes annotated directly (5):
- Rnasek (ribonuclease K): involved in, ISO
- Tmem9 (transmembrane protein 9): involved in, ISO
- Aqp11 (aquaporin 11): acts upstream of or within, ISO
- Bacc1 (BPTF associated chromatin complex component 1): involved in, ISO
- Faslg (Fas ligand): involved in, IDA PMID:18045865

Identifier: GO:0048388
Parent terms: is a intracellular pH reduction; part of endosome organization
